Cell type: Alveolar pneumocyte Type I, Alveolus
Species: Mus musculus
Database: CellMarker 2.0
Papers: Inflammatory Signals Induce AT2 Cell-Derived Damage-Associated Transient Progenitors that Mediate Alveolar Regeneration. Cell stem cell 2020 (PMID 32750316)
Tissue: Alveolus
Condition: normal

Marker genes (3):
- Cav1 (caveolin 1, caveolae protein): reported as Cav-1; experiment (PMID 32750316)
- Hopx (HOP homeobox): experiment (PMID 32750316)
- Pdpn (podoplanin): experiment (PMID 32750316)
